# Dexamethasone Induced Neurotoxicity

Organism: Homo sapiens
Source: Enrichr library Elsevier Pathway Collection
Set type: genes taking part in a curated pathway
Resource: http://www.transgene.ru/disease-pathways/

Genes (17):
- SGK1 (serum/glucocorticoid regulated kinase 1)
- RUNX2 (RUNX family transcription factor 2)
- TP53 (tumor protein p53)
- TUBA1B (tubulin alpha 1b)
- LRP5 (LDL receptor related protein 5)
- EP300 (EP300 lysine acetyltransferase)
- HDAC6 (histone deacetylase 6)
- NR3C1 (nuclear receptor subfamily 3 group C member 1)
- GSK3B (glycogen synthase kinase 3 beta)
- LRP6 (LDL receptor related protein 6)
- AXIN1 (axin 1)
- SOST (sclerostin)
- DVL1 (dishevelled segment polarity protein 1)
- SIRT2 (sirtuin 2)
- DKK1 (dickkopf Wnt signaling pathway inhibitor 1)
- MAPT (microtubule associated protein tau)
- FRAT1 (FRAT regulator of Wnt signaling pathway 1)
